# granzyme-mediated programmed cell death signaling pathway

Organism: Sus scrofa
Source: Gene Ontology annotations
Aspect: biological process
Evidence codes: IBA biological aspect of ancestor; IEA electronic annotation

The series of molecular signals induced by granzymes which triggers the cell death of a cell. The pathway starts with reception of a granzyme signal, and ends when the execution phase of cell death is triggered. Granzymes are serine proteases that are secreted by cytotoxic T cells and natural killer cells to induce cell death in target cells.

Genes annotated directly (7):
- BNIP3 (BCL2 interacting protein 3): involved in, IEA
- F1SGS2: involved in, IBA
- GZMA (granzyme A): involved in, IBA; IEA
- GZMB (granzyme B): involved in, IBA; IEA
- LAMP1 (lysosomal associated membrane protein 1): involved in, IEA
- PRF1 (perforin 1): involved in, IEA
- SRGN (serglycin): involved in, IBA; IEA

Further genes annotated to more specific terms (1):
- UBE4B (ubiquitination factor E4B)

Identifier: GO:0140507
Parent terms: is a signal transduction; part of programmed cell death
Child terms with annotated genes: granzyme-mediated apoptotic signaling pathway (1)
